Disease: osteochondritis dissecans
Species: Rattus norvegicus
Database: Rat Genome Database disease ontology annotations
Description: An ischemic bone disease that results in necrosis located in epiphysis.
Identifier: DOID:84
Synonyms: OCD
Parent terms: is a ischemic bone disease; is a Osteochondritis
Child terms with annotated genes: SHORT STATURE AND ADVANCED BONE AGE, WITH OR WITHOUT EARLY-ONSET OSTEOARTHRITIS AND/OR OSTEOCHONDRITIS DISSECANS (1)
Evidence codes: ISO sequence orthology

Genes annotated directly (1):
- Acan (aggrecan): ISO from ClinVar PMID:16080123
